Compounds and their targets, Probes & Drugs
Organism: Homo sapiens

Hexanoyl-L-carnitine (chloride): CYP1A2 (biochemical pActivity 4.5)
PD041596: CYP1A2 (biochemical pActivity 4.5)
OCTANOYLCARNITINE: CYP1A2 (biochemical pActivity 4.5)
PD071276: CYP1A2 (biochemical pActivity 4.5)
WAY-347120: CYP1A2 (biochemical pActivity 4.55); CYP3A4 (biochemical pActivity 6.0); CYP2C19 (biochemical pActivity 4.7)
PD227003: CYP1A2 (biochemical pActivity 4.6); CYP2C9 (biochemical pActivity 5.0); CYP2C19 (biochemical pActivity 6.6)
PD145343: CYP1A2 (biochemical pActivity 4.6); CYP2D6 (biochemical pActivity 4.75); HTT (biochemical pActivity 6.3)
PD218718: CYP1A2 (biochemical pActivity 4.68); CYP2A6 (biochemical pActivity 4.6); CYP2A5 (biochemical pActivity 5.32)
VU0463271: CYP1A2 (biochemical pActivity 4.7); SLC12A5 (cellular pActivity 7.21)
Filapixant: CYP1A2 (biochemical pActivity 4.75); P2RX2 (biochemical pActivity 6.12; cellular pActivity 6.12); P2RX3 (cellular pActivity 6.12)
BMP agonist 2: CYP1A2 (biochemical pActivity 4.77)
Sodium oleate: CYP1A2 (biochemical pActivity 4.78)
PD243561: CYP1A2 (biochemical pActivity 4.8); TNKS2 (biochemical pActivity 4.92); CYP2C19 (biochemical pActivity 4.7)
BCRP-IN-1: CYP1A2 (biochemical pActivity 4.81); CYP2C19 (biochemical pActivity 4.73); ABCG2 (cellular pActivity 6.22)
PD174904: CYP1A2 (biochemical pActivity 4.82); GRM5 (cellular pActivity 7.7); SLC6A3 (cellular pActivity 6.14)
PD230832: CYP1A2 (biochemical pActivity 4.85); CYP2C19 (biochemical pActivity 5.95); CYP2C9 (biochemical pActivity 5.4)
WAY-359029: CYP1A2 (biochemical pActivity 4.9); CYP2C19 (biochemical pActivity 5.2)
PD228325: CYP1A2 (biochemical pActivity 4.95); CYP2D6 (biochemical pActivity 4.85)
VU6004909: CYP1A2 (biochemical pActivity 5.0); GRM1 (biochemical pActivity 7.78; cellular pActivity 7.59)
PD174905: CYP1A2 (biochemical pActivity 5.0); GRM5 (cellular pActivity 7.13)
OLTIPRAZ: CYP1A2 (biochemical pActivity 5.05); REP (biochemical pActivity 6.82); TGM2 (inhibitor)
L-4-OXALYSINE: CYP1A2 (biochemical pActivity 5.1)
PD182667: CYP1A2 (biochemical pActivity 5.18); CYP11B1 (cellular pActivity 5.22); CYP11B2 (cellular pActivity 7.85)
PD210486: CYP1A2 (biochemical pActivity 5.2)
N(6)-dimethylallyladenine: CYP1A2 (biochemical pActivity 5.2); CDK2 (inhibitor; biochemical pActivity 4.46)
penicillamine: CYP1A2 (biochemical pActivity 5.2); DAPE (biochemical pActivity 5.1); ALDH1A1 (biochemical pActivity 4.6)
ML254: CYP1A2 (biochemical pActivity 5.28); GRM5 (cellular pActivity 7.54)
EDC hydrochloride: CYP1A2 (biochemical pActivity 5.3)
PD227619: CYP1A2 (biochemical pActivity 5.3); CYP2D6 (biochemical pActivity 5.5)
PD246892: CYP1A2 (biochemical pActivity 5.4)
PD246331: CYP1A2 (biochemical pActivity 5.44)
PD228861: CYP1A2 (biochemical pActivity 5.45); CYP2C19 (biochemical pActivity 4.85); PKM (biochemical pActivity 5.8)
PD231375: CYP1A2 (biochemical pActivity 5.45); CYP3A4 (biochemical pActivity 6.05)
PD228877: CYP1A2 (biochemical pActivity 5.47)
CYP19A1-IN-2: CYP1A2 (biochemical pActivity 5.54); CYP2C19 (biochemical pActivity 5.66); CYP19A1 (cellular pActivity 10.05)
PD180420: CYP1A2 (biochemical pActivity 5.56); GRM5 (biochemical pActivity 6.79; cellular pActivity 6.97)
PD218649: CYP1A2 (biochemical pActivity 5.62)
PD180423: CYP1A2 (biochemical pActivity 5.66); GRM5 (biochemical pActivity 8.0; cellular pActivity 8.51)
NSC16168: CYP1A2 (biochemical pActivity 5.7)
HYDROCOTARNINE: CYP1A2 (biochemical pActivity 5.7); CYP2D6 (biochemical pActivity 5.4); AMPC (biochemical pActivity 4.15)
